Organism: Homo sapiens
Source: TFLink, small- and large-scale evidence (part 1 of 2)

Targets (7166):
A1BG, AAAS, AACS, AADAT, AAK1, AAMP, AANAT, AAR2, AARD, AARS1, AASDHPPT, AATF, ABAT, ABCA13, ABCA5, ABCA8, ABCB1, ABCB10, ABCB4, ABCB5, ABCB6, ABCB9, ABCC1, ABCC2, ABCC4,
ABCC5, ABCC6, ABCC8, ABCC9, ABCD2, ABCD4, ABCF3, ABCG1, ABCG4, ABHD1, ABHD12B, ABHD14A, ABHD16A, ABHD17B, ABHD17C, ABHD2, ABI3, ABI3BP, ABITRAM, ABL1, ABL2, ABLIM2, ABLIM3, ABTB1, ABTB2,
ABTB3, ACAA1, ACAA2, ACACA, ACACB, ACAD10, ACAD11, ACAD8, ACAD9, ACADSB, ACAN, ACAP2, ACAT1, ACCS, ACCSL, ACKR1, ACKR2, ACO2, ACOT12, ACOT13, ACOT6, ACOT9, ACOX1, ACOX2, ACP1,
ACP3, ACSBG1, ACSF2, ACSL3, ACSL5, ACSL6, ACSM3, ACSM5, ACSS2, ACSS3, ACTA2, ACTB, ACTC1, ACTL6A, ACTL7A, ACTL8, ACTL9, ACTMAP, ACTN1, ACTN2, ACTR10, ACTR3C, ACTR6, ACVR1, ACVR1B,
ACVR2B, ACVRL1, ACYP1, ADA, ADA2, ADAD2, ADAM10, ADAM18, ADAM2, ADAM22, ADAM32, ADAM9, ADAMTS1, ADAMTS12, ADAMTS15, ADAMTS17, ADAMTS18, ADAMTS2, ADAMTS20, ADAMTS3, ADAMTS5, ADAMTS7, ADAMTS8, ADAMTSL1, ADAMTSL2,
ADAP1, ADAR, ADARB1, ADARB2, ADAT3, ADCK1, ADCK5, ADCY1, ADCY10, ADCY2, ADCY7, ADCY8, ADCY9, ADCYAP1, ADD1, ADGRA2, ADGRA3, ADGRB2, ADGRB3, ADGRD1, ADGRF1, ADGRF2P, ADGRG1, ADGRG5, ADGRL3,
ADGRV1, ADH5, ADHFE1, ADI1, ADIG, ADK, ADM, ADNP, ADO, ADORA2A, ADORA3, ADPGK, ADPRH, ADPRHL1, ADRA1A, ADRB2, ADRB3, ADRM1, ADSL, ADSS1, ADTRP, AEBP2, AEN, AFAP1, AFAP1L1,
AFAP1L2, AFDN, AFF1, AFF3, AFG2B, AGAP2, AGAP3, AGBL1, AGBL2, AGFG1, AGK, AGMO, AGPAT1, AGPAT5, AGTR1, AHCYL2, AHI1, AHNAK, AHRR, AHSA1, AHSG, AIDA, AIM2, AIMP1, AIMP2,
AK2, AK3, AK6, AK8, AKAP1, AKAP10, AKAP13, AKAP19, AKAP6, AKNA, AKR1A1, AKR1C1, AKR1C3, AKR1E2, AKT1, AKTIP, ALDH16A1, ALDH1A2, ALDH1A3, ALDH1L1, ALDH1L2, ALDH3A2, ALDH3B2, ALDH4A1, ALDH7A1,
ALDH9A1, ALG10B, ALG11, ALG2, ALG5, ALG6, ALG8, ALG9, ALK, ALKBH1, ALKBH3, ALKBH6, ALOX15, ALOX5, ALPG, ALPK1, ALPK3, ALPL, ALX1, ALX3, AMBP, AMBRA1, AMD1, AMDHD1, AMDHD2,
AMFR, AMHR2, AMIGO2, AMN, AMOTL1, AMOTL2, AMPD2, AMPD3, AMPH, AMZ2, ANAPC1, ANAPC11, ANAPC13, ANAPC2, ANAPC4, ANAPC5, ANAPC7, ANGEL1, ANGPT1, ANGPT2, ANGPTL2, ANGPTL5, ANGPTL6, ANHX, ANK2,
ANK3, ANKDD1A, ANKFN1, ANKFY1, ANKHD1, ANKK1, ANKLE2, ANKMY1, ANKRA2, ANKRD10, ANKRD11, ANKRD13B, ANKRD13C, ANKRD13C-DT, ANKRD13D, ANKRD17, ANKRD23, ANKRD28, ANKRD30A, ANKRD34B, ANKRD40CL, ANKRD42, ANKRD44, ANKRD46, ANKRD49,
ANKRD54, ANKRD6, ANKRD62, ANKRD65, ANKRD66, ANKRD7, ANKRD9, ANKS1B, ANKS3, ANKUB1, ANLN, ANO10, ANO4, ANO5, ANP32A, ANP32E, ANPEP, ANTKMT, ANTXRL, ANXA2, ANXA2R, ANXA4, ANXA8L1, AOAH, AOC3,
AP1G1, AP2A2, AP2B1, AP2M1, AP3B1, AP3B2, AP3M1, AP3M2, AP3S2, AP4B1, AP4M1, APAF1, APBA1, APBA2, APBB2, APC, APC2, APCDD1, APCS, APEH, APH1A, API5, APIP, APLNR, APLP2,
APOB, APOH, APOO, APP, APPL1, APPL2, APRT, AQP11, AQP4, AQP7, ARAP1, ARB2A, ARCN1, AREL1, ARF3, ARF6, ARFGAP3, ARFGEF1, ARFGEF2, ARFIP2, ARFRP1, ARGLU1, ARHGAP1, ARHGAP10, ARHGAP17,
ARHGAP20, ARHGAP22, ARHGAP24, ARHGAP26, ARHGAP27, ARHGAP32, ARHGAP33, ARHGAP35, ARHGAP40, ARHGAP44, ARHGAP5, ARHGAP6, ARHGAP8, ARHGAP9, ARHGDIA, ARHGEF11, ARHGEF12, ARHGEF15, ARHGEF16, ARHGEF18, ARHGEF19, ARHGEF2, ARHGEF28, ARHGEF37, ARHGEF38,
ARHGEF40, ARHGEF7, ARID1A, ARID1B, ARID2, ARID3A, ARID3B, ARID4A, ARID5A, ARID5B, ARIH2, ARL1, ARL14, ARL14EP, ARL15, ARL6IP1, ARL6IP4, ARL6IP6, ARLN, ARMC10, ARMC12, ARMC3, ARMC6, ARMC8, ARMC9,
ARMH1, ARMH4, ARNT, ARNT2, ARPC1A, ARPC3, ARPC5, ARPP21, ARRB1, ARRDC3, ARSI, ARSK, ART3, ARTN, AS3MT, ASAH2B, ASAP1, ASAP2, ASAP3, ASB13, ASB16, ASB8, ASCC2, ASGR1, ASGR2,
ASH1L, ASIC1, ASIC4, ASIP, ASL, ASPDH, ASPG, ASPH, ASPM, ASPSCR1, ASRGL1, ASS1, ASTE1, ASTL, ASTN1, ASTN2, ATAD1, ATAD2, ATAD3C, ATF1, ATF3, ATF6B, ATF7IP2, ATG12, ATG13,
ATG14, ATG16L2, ATG2B, ATG4B, ATG7, ATL1, ATL2, ATM, ATOH7, ATOH8, ATOSA, ATOSB, ATOX1, ATP10A, ATP11A, ATP11B, ATP13A2, ATP13A3, ATP13A4, ATP13A5, ATP1A1, ATP1A2, ATP1A4, ATP23, ATP2A2,
ATP2A3, ATP2B2, ATP2B4, ATP2C1, ATP2C2, ATP5F1A, ATP5F1B, ATP5MC1, ATP5MC2, ATP5ME, ATP5MG, ATP5PD, ATP5PO, ATP6AP1L, ATP6V0A1, ATP6V0A2, ATP6V0D2, ATP6V1A, ATP6V1D, ATP6V1E2, ATP6V1G1, ATP6V1H, ATP7B, ATP8A1, ATP8A2,
ATP8B2, ATP8B4, ATP9B, ATRAID, ATXN1, ATXN10, ATXN1L, ATXN2, ATXN2L, ATXN7, ATXN7L1, AURKAIP1, AURKB, AUTS2, AVIL, AVL9, AXDND1, AZI2, AZIN1, B2M, B3GALNT1, B3GALNT2, B3GALT4, B3GALT5, B3GAT2,
B3GNT2, B3GNT4, B3GNT5, B3GNT7, B4GALNT1, B4GALNT3, B4GALT2, B4GALT3, B4GALT6, B4GALT7, BAALC, BABAM2, BACE1, BACE2, BACH1, BAG3, BAG6, BAIAP2, BAIAP3, BAMBI, BANP, BAP18, BASP1, BATF3, BAX,
BAZ1A, BAZ2A, BBC3, BBOX1, BBS10, BBS12, BBS2, BBS5, BBS9, BBX, BCAM, BCAN, BCAR1, BCAS1, BCAS3, BCAS4, BCAT1, BCAT2, BCDIN3D, BCKDHA, BCL10, BCL11A, BCL2, BCL2A1, BCL2L13,
BCL3, BCL6, BCL7A, BCL7B, BCL7C, BCL9, BCL9L, BCLAF3, BCOR, BCR, BDH1, BDKRB1, BDNF, BDP1, BEAN1, BECN1, BEGAIN, BEND5, BEND6, BEND7, BFSP2, BHLHE22, BHLHE41, BHMT2, BICC1,
BICD1, BICDL1, BICDL2, BIN2, BIRC2, BIRC3, BIRC6, BIVM, BKGD, BLCAP, BLK, BLMH, BLNK, BLOC1S2, BLOC1S6, BLTP2, BLTP3B, BLVRA, BMAL1, BMERB1, BMP1, BMP4, BMP7, BMP8A, BMPER,
BMPR1B, BNC1, BNC2, BNIP2, BNIPL, BOC, BPGM, BPHL, BPIFA1, BPIFA3, BPIFB4, BPTF, BRAP, BRAT1, BRCA1, BRD1, BRD2, BRD4, BRD8, BRD9, BRI3, BRINP1, BRINP2, BRINP3, BRIX1,
BRK1, BRME1, BROX, BRPF3, BRSK1, BRWD1, BSCL2, BSDC1, BSN, BTAF1, BTBD1, BTBD18, BTBD19, BTBD3, BTBD9, BTD, BTF3, BTG1, BTN3A1, BTN3A3, BTNL2, BTNL8, BTNL9, BTRC, BUD13,
BUD23, BYSL, C10orf105, C10orf62, C10orf90, C11orf16, C11orf24, C11orf71, C11orf96, C12orf43, C12orf56, C12orf71, C13orf42, C15orf61, C16orf46, C17orf58, C17orf67, C17orf75, C19orf47, C1D, C1GALT1, C1orf105, C1orf146, C1orf159, C1orf167,
C1orf185, C1orf198, C1orf21, C1orf232, C1orf50, C1orf54, C1orf56, C1QL1, C1QTNF1, C1QTNF3, C1QTNF6, C1RL, C21orf58, C22orf15, C22orf46P, C2CD2L, C2CD3, C2CD4D, C2orf92, C3orf18, C3orf38, C3orf70, C3orf80, C4BPB, C4orf36,
C4orf50, C5, C5orf15, C5orf24, C5orf34, C5orf47, C5orf63, C6, C6orf132, C6orf136, C6orf141, C6orf62, C7, C8orf33, C8orf34, C8orf58, C8orf76, C8orf82, C9orf40, C9orf43, C9orf78, C9orf85, CA10, CA12, CA13,
CA3, CA9, CABIN1, CABP1, CABP2, CABP4, CABYR, CACNA1A, CACNA1B, CACNA1D, CACNA1E, CACNA2D1, CACNA2D3, CACNA2D4, CACNB1, CACNB2, CACNB4, CACNG3, CACNG5, CACNG6, CACUL1, CADM1, CADM2, CADPS, CAGE1,
CALB1, CALB2, CALCOCO1, CALCOCO2, CALCR, CALD1, CALM1, CALM2, CALM3, CALML3, CALN1, CALY, CAMK1, CAMK2B, CAMK2D, CAMK2G, CAMKK2, CAMSAP1, CAMSAP2, CAMTA2, CAND2, CANT1, CANX, CAP1, CAPN1,
CAPN2, CAPN5, CAPN8, CAPN9, CAPRIN1, CAPRIN2, CAPS, CAPZB, CARD10, CARD16, CARD8, CARHSP1, CARM1, CARMIL2, CARNS1, CARS2, CARTPT, CASC3, CASD1, CASP14, CASP2, CASP8, CASQ1, CASR, CAST,
CAT, CATIP, CATSPER2, CATSPERB, CATSPERE, CATSPERG, CAV1, CAV3, CBARP, CBFA2T2, CBFB, CBX1, CBX3, CBX5, CC2D1B, CC2D2B, CCAR1, CCAR2, CCBE1, CCDC106, CCDC112, CCDC126, CCDC127, CCDC13, CCDC136,
CCDC14, CCDC142, CCDC15, CCDC150, CCDC154, CCDC159, CCDC171, CCDC177, CCDC179, CCDC18, CCDC181, CCDC183, CCDC185, CCDC190, CCDC191, CCDC192, CCDC197, CCDC198, CCDC200, CCDC24, CCDC30, CCDC33, CCDC38, CCDC39, CCDC43,
CCDC47, CCDC54, CCDC57, CCDC59, CCDC60, CCDC61, CCDC62, CCDC63, CCDC66, CCDC69, CCDC73, CCDC74B, CCDC78, CCDC81, CCDC82, CCDC83, CCDC88B, CCDC88C, CCDC91, CCDC9B, CCER1, CCHCR1, CCK, CCL13, CCL15-CCL14,
CCL16, CCL19, CCL2, CCL3L1, CCL4, CCL4L1, CCL5, CCL8, CCM2, CCM2L, CCN6, CCNB1, CCNB3, CCNC, CCND1, CCND3, CCNDBP1, CCNE2, CCNG1, CCNH, CCNK, CCNL1, CCNT1, CCNY, CCNYL1,
CCPG1, CCR3, CCR4, CCR5, CCR6, CCR9, CCRL2, CCS, CCSAP, CCSER2, CCT2, CCT5, CCT6A, CCT6B, CCT8, CD109, CD151, CD160, CD164L2, CD180, CD19, CD1C, CD1E, CD209, CD22,
CD226, CD247, CD276, CD2AP, CD300LB, CD300LG, CD34, CD3D, CD3E, CD44, CD46, CD48, CD59, CD72, CD81, CD82, CD84, CD8A, CD99, CDAN1, CDC123, CDC14A, CDC14B, CDC20B, CDC25B,
CDC25C, CDC27, CDC40, CDC42BPA, CDC42BPB, CDC42EP4, CDC42SE1, CDC42SE2, CDC73, CDCA4, CDCA5, CDCA7L, CDCP1, CDH1, CDH10, CDH13, CDH17, CDH26, CDH3, CDH9, CDHR1, CDHR2, CDIN1, CDIP1, CDIPT,
CDK1, CDK10, CDK13, CDK17, CDK18, CDK2AP2, CDK4, CDK5R1, CDK5R2, CDK5RAP1, CDK5RAP2, CDK5RAP3, CDK6, CDK7, CDKAL1, CDKL1, CDKN1A, CDKN3, CDNF, CDON, CDR2, CDR2L, CDX2, CDYL, CEACAM1,
CEACAM3, CEACAM5, CEBPD, CEBPZ, CEBPZOS, CECR2, CELF1, CELF2, CELSR2, CEMIP, CENATAC, CENPF, CENPN, CENPU, CENPV, CEP112, CEP164, CEP170, CEP19, CEP192, CEP250, CEP290, CEP295, CEP350, CEP55,
CEP57, CEP63, CEP68, CEP70, CEP72, CEP76, CEP83, CEP85, CEP95, CEP97, CERCAM, CERK, CERS2, CERS3, CERS5, CERS6, CERT1, CES1, CETN3, CETP, CFAP144, CFAP298, CFAP300, CFAP410, CFAP44,
CFAP45, CFAP46, CFAP54, CFAP61, CFAP74, CFAP77, CFAP91, CFAP95, CFAP97D1, CFDP1, CFL1, CFTR, CGGBP1, CGN, CGNL1, CGREF1, CHAC1, CHADL, CHAT, CHCHD10, CHCHD4, CHCHD6, CHCHD7, CHCT1, CHD2,
CHD3, CHD4, CHD6, CHD7, CHD9, CHDH, CHEK1, CHEK2, CHFR, CHI3L1, CHID1, CHIT1, CHKA, CHKB, CHL1, CHML, CHMP1B, CHMP4A, CHMP5, CHN2, CHODL, CHP1, CHPF, CHPT1, CHRAC1,
CHRDL1, CHRDL2, CHRM3, CHRNA3, CHRNA4, CHRNA5, CHRNA6, CHRNA7, CHRNB2, CHST11, CHST12, CHST13, CHSY1, CHTF18, CHTF8, CHUK, CIB2, CIB4, CIBAR1, CIDEC, CIITA, CIMAP1B, CIMAP1C, CIMIP2C, CIMIP5,
CINP, CIP2A, CIPC, CIRBP, CISD1, CIT, CIZ1, CKAP2L, CKAP5, CKMT2, CKS1B, CLASP2, CLASRP, CLCF1, CLCN7, CLDN1, CLDN11, CLDN14, CLDN16, CLDN18, CLDN25, CLDN3, CLEC11A, CLEC16A, CLEC18B,
CLEC3A, CLEC3B, CLEC4D, CLEC4F, CLEC4M, CLIC1, CLIC5, CLIP1, CLIP2, CLIP4, CLK1, CLK2, CLK3, CLMN, CLN6, CLN8, CLNS1A, CLOCK, CLPP, CLPS, CLPTM1L, CLRN1, CLSTN1, CLSTN2, CLSTN3,
CLTC, CLTCL1, CLUH, CLUL1, CLVS1, CLYBL, CMAS, CMBL, CMC1, CMC2, CMKLR1, CMSS1, CMTM8, CMTR2, CMYA5, CNDP1, CNDP2, CNEP1R1, CNGA3, CNIH2, CNIH3, CNIH4, CNKSR1, CNKSR3, CNN1,
CNNM1, CNOT1, CNOT10, CNOT2, CNOT6, CNOT7, CNOT9, CNPY2, CNR1, CNST, CNTD1, CNTN1, CNTN2, CNTN4, CNTN5, CNTNAP1, CNTNAP2, CNTNAP4, CNTRL, COA4, COA8, COCH, COG1, COG2, COG3,
COG7, COG8, COL12A1, COL13A1, COL14A1, COL16A1, COL17A1, COL18A1, COL19A1, COL21A1, COL27A1, COL28A1, COL2A1, COL4A1, COL4A2, COL4A3, COL5A1, COL6A2, COL6A3, COL7A1, COL8A1, COL8A2, COL9A3, COLGALT2, COLQ,
COMMD10, COMMD2, COMMD5, COMMD9, COMP, COP1, COPA, COPB2, COPS5, COPS7A, COPZ1, COPZ2, COQ6, COQ7, CORO1A, CORO1C, CORO2B, CORO7, CORO7-PAM16, COTL1, COX10, COX11, COX15, COX17, COX19,
COX20, COX4I1, COX6C, COX7A2L, COX7C, COX8C, COXFA4L3, CPA3, CPA6, CPB1, CPD, CPEB1, CPEB4, CPLANE1, CPLX2, CPM, CPN1, CPN2, CPNE1, CPNE3, CPNE4, CPNE8, CPNE9, CPOX, CPQ,
CPSF6, CPSF7, CPT1A, CPVL, CR1, CR1L, CRABP1, CRACD, CRADD, CRAMP1, CRAT, CRB1, CRCT1, CREB3, CREB3L2, CREB5, CREBBP, CREBZF, CRELD1, CRELD2, CREM, CRH, CRHBP, CRHR2, CRIP2,
CRIP3, CRIPTO, CRISPLD1, CRISPLD2, CRK, CRLF3, CRLS1, CRMP1, CROCC, CROT, CRTC3, CRX, CRY2, CRYBA1, CRYBA4, CRYBG1, CRYBG2, CRYBG3, CRYGS, CRYZL1, CS, CSAD, CSDC2, CSE1L, CSF1,
CSF1R, CSF2RA, CSF3R, CSGALNACT1, CSHL1, CSK, CSMD1, CSMD3, CSNK1A1, CSNK1D, CSNK1G1, CSPP1, CSRNP1, CSRNP2, CST9, CSTF3, CSTPP1, CTBP2, CTC1, CTDSP2, CTDSPL2, CTHRC1, CTNNA1, CTNNB1, CTNND1,
CTNND2, CTPS1, CTRB1, CTSA, CTSB, CTSE, CTSF, CTSH, CTSK, CTTN, CTXN2, CUBN, CUL1, CUL3, CUL4A, CUL5, CUL7, CUL9, CUTA, CUTC, CUX1, CWC15, CWC25, CWF19L1, CWF19L2,
CX3CR1, CXCL11, CXCL12, CXCL16, CXCL17, CXCR4, CXCR5, CXXC1, CYB561, CYB5A, CYB5R2, CYB5R5, CYC1, CYFIP1, CYFIP2, CYP11A1, CYP11B1, CYP17A1, CYP1B1, CYP20A1, CYP24A1, CYP26A1, CYP26B1, CYP26C1, CYP2A13,
CYP2C18, CYP2D7, CYP2E1, CYP2U1, CYP2W1, CYP4A22, CYP4F11, CYP4F12, CYP4F22, CYP51A1, CYP7B1, CYRIB, CYTH1, CYTH3, CZIB, D2HGDH, DAAM1, DAAM2, DAB2, DAB2IP, DACT1, DAG1, DALRD3, DAO, DAP3,
DAPK1, DAPK2, DAPL1, DAW1, DAXX, DAZAP1, DBF4B, DBN1, DBNDD1, DBNDD2, DBNL, DBR1, DBX1, DCAF13, DCAF4, DCAF4L2, DCAF6, DCAF8, DCBLD1, DCD, DCDC2, DCDC2B, DCLRE1A, DCLRE1C, DCPS,
DCSTAMP, DCTN1, DCTN2, DCTN3, DCTN4, DCTN5, DCTPP1, DCUN1D1, DCUN1D3, DDAH2, DDB1, DDB2, DDC, DDHD1, DDHD2, DDI2, DDIAS, DDN, DDR1, DDR2, DDX1, DDX10, DDX11, DDX19A, DDX23,
DDX24, DDX25, DDX27, DDX39B, DDX4, DDX41, DDX42, DDX46, DDX49, DDX5, DDX52, DDX55, DDX56, DDX59, DDX60L, DEAF1, DECR1, DECR2, DEDD, DEFA6, DEFB110, DEFB121, DEFB123, DEFB133, DEGS1,
DEGS2, DEK, DELE1, DEMA1, DENND1A, DENND1B, DENND2A, DENND2B, DENND2C, DENND3, DENND4A, DENND4B, DENND5B, DEPDC1B, DEPDC4, DEPDC7, DERL2, DERPC, DET1, DEUP1, DEXI, DFFA, DGAT1, DGAT2, DGCR8,
DGKA, DGKB, DGKD, DGKE, DGKG, DGKI, DGKK, DGKZ, DGUOK, DHCR7, DHDDS, DHFR, DHFR2, DHODH, DHRS11, DHRS12, DHRS13, DHRS7B, DHRS7C, DHTKD1, DHX15, DHX16, DHX29, DHX30, DHX32,
DHX34, DHX35, DHX36, DHX38, DHX40, DHX8, DHX9, DIABLO, DIAPH1, DICER1, DIDO1, DIO2, DIP2A, DIP2C, DIP2C-AS1, DIS3L2, DIXDC1, DKK1, DKK3, DLAT, DLEU7, DLG1, DLG2, DLG5, DLGAP4,
DLGAP5, DLK1, DLK2, DLST, DMAC2L, DMD, DMGDH, DMRT2, DMTF1, DMXL1, DMXL2, DNA2, DNAAF10, DNAAF11, DNAAF2, DNAAF5, DNAH10, DNAH11, DNAH14, DNAH2, DNAH3, DNAH8, DNAH9, DNAI7, DNAJA4,
DNAJB11, DNAJB13, DNAJB6, DNAJC10, DNAJC11, DNAJC12, DNAJC18, DNAJC19, DNAJC2, DNAJC22, DNAJC24, DNAJC3, DNAJC5, DNAJC7, DNAJC8, DNAJC9, DNASE1, DNER, DNHD1, DNM1, DNM1L, DNM2, DNM3, DNMT1, DNMT3A,
DNMT3B, DNTT, DNTTIP1, DOC2A, DOCK2, DOCK6, DOCK7, DOCK8, DOCK9, DOHH, DOK4, DOK5, DOK7, DONSON, DPAGT1, DPEP1, DPEP2, DPF1, DPF2, DPF3, DPH3, DPM1, DPP4, DPP6, DPP7,
DPP9, DPPA4, DPY19L1, DPY19L2, DPY19L4, DPYS, DPYSL2, DPYSL3, DRAM1, DRC1, DRC10, DRC11, DRC12, DRC4, DRC9, DRD1, DRG1, DSCR4, DSCR8, DSP, DST, DTHD1, DTL, DTX1, DTX2,
DTX3, DUOX1, DUOXA1, DUS2, DUSP10, DUSP11, DUSP14, DUSP21, DUSP22, DUSP29, DUSP3, DVL3, DYM, DYNC1H1, DYNLL2, DYNLRB1, DYNLT4, DYRK2, DYSF, DZANK1, DZIP1, DZIP1L, DZIP3, E2F1, E2F3,
E2F5, E2F6, E2F7, E2F8, EAF1, EBAG9, EBF1, ECD, ECE1, ECH1, ECHDC3, ECI1, ECRG4, ECT2, EDARADD, EDC3, EDDM13, EDEM3, EEF1A1, EEF1A2, EEF1AKMT2, EEF1D, EEF1E1, EEF2, EEPD1,
EFCAB12, EFCAB13, EFCAB5, EFCAB6, EFCAB8, EFEMP1, EFEMP2, EFHB, EFHC1, EFHC2, EFHD2, EFNA1, EFNA3, EFNA5, EFR3A, EFR3B, EFTUD2, EGFL8, EGFLAM, EGFR, EGLN1, EGLN3, EHBP1L1, EHD1, EHD2,
EHD4, EHF, EHHADH, EHMT1, EHMT2, EI24, EIF1AX, EIF1B, EIF2AK1, EIF2AK4, EIF2B1, EIF2B4, EIF2B5, EIF2D, EIF2S1, EIF3B, EIF3D, EIF3E, EIF3G, EIF3L, EIF3M, EIF4A1, EIF4A2, EIF4A3, EIF4B,
EIF4E, EIF4EBP1, EIF4ENIF1, EIF4G1, EIF4H, EIF5, EIF5A2, EIPR1, ELAC2, ELAPOR1, ELAVL2, ELF3, ELF5, ELK3, ELK4, ELMO1, ELMO2, ELMOD1, ELMOD3, ELOA2, ELOC, ELOVL2, ELOVL7, ELP1, ELP2,
EMB, EMC1, EMC10, EMC8, EMD, EME1, EME2, EML1, EML2, EML3, EML4, EML5, ENAH, ENC1, ENDOU, ENGASE, ENKUR, ENO2, ENO3, ENOSF1, ENPP2, ENPP6, ENPP7, ENTPD1, ENTPD2,
ENTPD3, ENTPD4, ENTPD6, ENTPD7, ENY2, EOMES, EP300, EP400, EP400P1, EPB41, EPB41L1, EPB41L2, EPB41L3, EPB41L4B, EPB42, EPC2, EPCIP, EPDR1, EPHA10, EPHA3, EPHB1, EPHB2, EPHB3, EPHB4, EPHX2,
EPHX4, EPN2, EPRS1, EPS8, EPS8L1, ERAL1, ERAP1, ERBB3, ERBIN, ERCC4, ERCC5, ERF, ERFE, ERG, ERGIC2, ERGIC3, ERI3, ERICH5, ERICH6, ERLIN2, ERMAP, ERMARD, ERN1, ERO1A, ERRFI1,
ERVFRD-1, ERVMER34-1, ESAM, ESM1, ESPL1, ESR2, ESRP2, ESRRB, ESRRG, ESYT1, ESYT2, ESYT3, ETF1, ETFRF1, ETS1, ETS2, ETV1, ETV3, ETV4, ETV5, EVA1A, EVC, EVI2A, EVL, EVX1,
EWSR1, EXD1, EXD2, EXD3, EXO1, EXOC1, EXOC2, EXOC3, EXOC5, EXOC6B, EXOC7, EXOC8, EXOG, EXOSC10, EXOSC2, EXOSC6, EXOSC7, EXOSC8, EXT2, EXTL1, EXTL2, EXTL3, EYA1, EZH1, EZHIP,
F11, F2, F2RL1, F5, FAABTP, FAAP20, FADS1, FADS2, FADS3, FAF2, FAH, FAHD2A, FAIM, FAM107B, FAM110B, FAM110C, FAM111A, FAM111B, FAM114A2, FAM117A, FAM135A, FAM135B, FAM13A, FAM13B, FAM13C,
FAM149A, FAM149B1, FAM151B, FAM161A, FAM163A, FAM167A, FAM167B, FAM169A, FAM170B, FAM174B, FAM174C, FAM178B, FAM181B, FAM186A, FAM193B, FAM209B, FAM20A, FAM20C, FAM217A, FAM218A, FAM219B, FAM221A, FAM222B, FAM227A, FAM241A,
FAM25G, FAM43A, FAM76A, FAM76B, FAM81A, FAM89A, FAM89B, FAM9B, FAM9C, FAN1, FANCA, FANCC, FANCD2, FANCD2OS, FANCF, FANCI, FANCL, FANCM, FAR2, FARP1, FARP2, FAS, FASN, FASTK, FASTKD1,
FASTKD3, FASTKD4, FAT1, FAT2, FAT3, FAXDC2, FBF1, FBH1, FBL, FBLL1, FBLN2, FBN1, FBN2, FBRS, FBRSL1, FBXL15, FBXL17, FBXL19, FBXL2, FBXL20, FBXL22, FBXL5, FBXL6, FBXL7, FBXL8,
FBXO16, FBXO21, FBXO27, FBXO3, FBXO32, FBXO4, FBXO40, FBXO41, FBXO45, FBXO9, FBXW11, FBXW5, FCGR1A, FCGR3A, FCHO2, FCHSD2, FCMR, FCN1, FCRL1, FCRL3, FCRL4, FCRL6, FCRLB, FDPS, FDX2,
FEM1B, FEN1, FER, FER1L5, FERMT2, FERMT3, FES, FEZ1, FEZ2, FEZF2, FGD2, FGD3, FGD4, FGD6, FGF1, FGF12, FGF13, FGF14, FGF18, FGF4, FGF5, FGF8, FGF9, FGFR1, FGFR1OP2,
FGFRL1, FGL2, FGR, FHIP1B, FHIP2B, FHL2, FHOD3, FIBP, FILIP1L, FIRRM, FIS1, FITM2, FJX1, FKBP10, FKBP11, FKBP15, FKBP3, FKBP4, FKBP8, FKBP9, FKRP, FKSG49, FKSG54, FLACC1, FLAD1,
FLI1, FLII, FLNC, FLOT2, FLRT2, FLVCR1, FLVCR2, FLYWCH1, FMN2, FMNL1, FMNL3, FMO1, FMO2, FMO5, FN3KRP, FNBP1, FNBP1L, FNBP4, FNDC1, FNDC11, FNDC3B, FNTA, FNTB, FOLH1, FOLR2,
FOLR3, FOXE3, FOXG1, FOXK1, FOXK2, FOXN3, FOXP1, FOXR1, FOXRED1, FRA10AC1, FRAS1, FREM1, FRMD4A, FRMD5, FRMD6, FRMPD2, FRMPD4, FRRS1, FRRS1L, FRS2, FRS3, FRYL, FSAF1, FSD1L, FSTL1,
FSTL4, FSTL5, FTCD, FTH1, FTSJ3, FUBP3, FURIN, FUS, FXN, FXR1, FXYD2, FXYD4, FXYD5, FYCO1, FYN, FYRD1, FYTTD1, FZD10, FZD8, FZD9, FZR1, G2E3, G3BP1, G6PC1, G6PC3,
GAB2, GABBR1, GABBR2, GABPB2, GABRA1, GABRA6, GABRB3, GABRP, GAD1, GADL1, GAGE13, GAK, GALC, GALK2, GALNS, GALNT14, GALNT16, GALNT17, GALNT2, GALNT6, GALNTL5, GALP, GALR1, GAN, GANAB,
GANC, GAPDH, GAPVD1, GARIN1B, GARIN2, GARIN5A, GARIN6, GARNL3, GARS1, GAS2, GAS2L2, GAS2L3, GAS7, GASK1A, GASK1B, GATA1, GATA2, GATA4, GATAD2A, GATAD2B, GATB, GBA1, GBF1, GBP1, GBX1,
GC, GCGR, GCK, GCM1, GCM2, GCN1, GCNT1, GCNT2, GCNT3, GCSAML, GDAP1, GDAP1L1, GDE1, GDF11, GDI2, GDNF, GDPD4, GEM, GEMIN4, GEMIN5, GET4, GFAP, GFI1, GFI1B, GFM1,
GFM2, GFOD1, GFOD2, GFUS, GGA1, GGA2, GGA3, GGACT, GGCT, GGCX, GGH, GGN, GGNBP2, GGPS1, GGT5, GH1, GHR, GHRH, GHRHR, GHRL, GHSR, GIN1, GINS1, GINS4, GIPC2,
GIPR, GIT1, GIT2, GJA5, GJA8, GJB6, GJB7, GJC1, GJD3, GK2, GK5, GLB1, GLB1L, GLB1L3, GLDN, GLE1, GLG1, GLI2, GLI3, GLI4, GLIPR1L1, GLIPR2, GLIS3, GLMP, GLO1,
GLOD4, GLP2R, GLRA1, GLRX2, GLS2, GLT1D1, GLT8D2, GLUD1, GLUL, GLYCTK, GLYR1, GMDS, GMEB2, GMFB, GML, GMNC, GMNN, GMPR, GMPS, GNA12, GNA13, GNA14, GNAI1, GNAI2, GNAL,
GNAO1, GNAS, GNAT2, GNAZ, GNB4, GNB5, GNG10, GNG4, GNGT2, GNL2, GNPTAB, GOLGA1, GOLGA2, GOLGA3, GOLGA5, GOLGA6A, GOLGA6L2, GOLGA7, GOLGA7B, GOLGA8B, GOLIM4, GOLM1, GOLM2, GOLT1A, GOLT1B,
GON4L, GORAB, GORASP1, GOSR1, GOSR2, GOT1, GPA33, GPALPP1, GPANK1, GPAT3, GPAT4, GPATCH2, GPATCH2L, GPATCH4, GPBAR1, GPBP1, GPC1, GPC5, GPCPD1, GPD1L, GPHB5, GPHN, GPM6B, GPN2, GPNMB,
GPR12, GPR135, GPR137, GPR137C, GPR143, GPR150, GPR152, GPR156, GPR160, GPR161, GPR21, GPR33, GPR35, GPR61, GPR87, GPRC5C, GPRIN3, GPS2, GPSM1, GPT, GPX1, GPX5, GPX6, GPX8, GRAMD1B,
GRAMD1C, GRAMD2A, GRAMD2B, GRAMD4, GRAP2, GRB10, GRB14, GRB7, GRHL2, GRHPR, GRIA1, GRIA2, GRIA4, GRID1, GRID2IP, GRIK1, GRIK4, GRIK5, GRIN1, GRIN2A, GRIN2C, GRINA, GRIP1, GRIP2, GRK1,
GRK2, GRK4, GRM1, GRM3, GRM4, GRM6, GRM7, GRM8, GRN, GRSF1, GSDMA, GSDMB, GSDMC, GSDMD, GSDME, GSE1, GSG1L, GSK3B, GSKIP, GSN, GSPT1, GSTA4, GSTCD, GSTM5, GSTO1,
GSTP1, GSX1, GTF2A1, GTF2A1L, GTF2F1, GTF2H3, GTF2H4, GTF2I, GTF3C1, GTPBP2, GTPBP4, GTPBP6, GTPBP8, GTSF1, GUCD1, GUCY1A2, GUF1, GUK1, GULP1, GUSB, GXYLT2, GYG1, GYG2, GYS1, GZF1,
GZMK, GZMM, H1-5, H1-6, H2AC11, H2AC14, H2AC4, H2AC6, H2AZ2, H2BC1, H2BC11, H2BC15, H2BC26, H2BC4, H2BC5, H3-3A, H3C1, H4C1, HAAO, HABP2, HACD1, HACD3, HACD4, HACL1, HACL2,
HAGHL, HAL, HAPLN1, HARS1, HARS2, HAS3, HAUS1, HAUS3, HAUS6, HAUS8, HAVCR1, HBEGF, HBS1L, HCFC2, HCLS1, HCN3, HCRT, HDAC11, HDAC2, HDAC3, HDAC4, HDAC5, HDAC6, HDAC7, HDAC9,
HDC, HDDC2, HDGF, HDGFL3, HDHD3, HDIP1, HDLBP, HEATR1, HEATR4, HEATR5A, HEATR6, HEBP2, HECTD1, HECTD4, HECW1, HECW2, HEG1, HELLS, HELQ, HEPACAM, HERC1, HERC2, HERC4, HERC6, HERPUD1,
HEXB, HFE, HGH1, HHAT, HHATL, HHEX, HHIP, HHIPL1, HHIPL2, HIBADH, HIBCH, HID1, HIF1A, HIF3A, HIGD1A, HIGD1B, HIKESHI, HILPDA, HINFP, HINT1, HINT2, HIP1R, HIPK1, HIVEP3, HJURP,
HK1, HKDC1, HLA-B, HLA-C, HLA-DMA, HLA-DOA, HLA-DPA1, HLA-DPB1, HLA-DQA1, HLA-DRB1, HLF, HLX, HM13, HMCN2, HMGA1, HMGA2, HMGB2, HMGCLL1, HMGN1, HMGN2, HMGXB3, HMMR, HMOX2, HNF1A, HNF1B,
HNF4A, HNRNPA1, HNRNPA2B1, HNRNPAB, HNRNPD, HNRNPF, HNRNPH1, HNRNPLL, HNRNPM, HNRNPU, HNRNPUL1, HOGA1, HOMER2, HOOK2, HOOK3, HOPX, HORMAD1, HORMAD2, HOXA13, HOXA2, HOXA5, HOXA6, HOXA7, HOXA9, HOXB3,
HOXB8, HOXC10, HOXC4, HOXC6, HOXC9, HOXD11, HOXD12, HOXD3, HOXD4, HP, HPCAL4, HPN, HPS1, HPS4, HPSE2, HRG, HRH1, HRH2, HRK, HS1BP3, HS2ST1, HS3ST3A1, HS3ST3B1, HS3ST4, HSBP1,
HSD11B1, HSD11B1L, HSD17B11, HSD17B12, HSD17B2, HSD17B3, HSD17B4, HSD17B6, HSD17B7, HSDL2, HSF1, HSF4, HSP90AB1, HSP90B1, HSPA14, HSPA2, HSPA4, HSPA8, HSPB3, HSPB8, HSPBP1, HSPG2, HTATIP2, HTD2, HTR3D,
HTRA3, HTRA4, HTT, HUNK, HUS1, HVCN1, HYAL4, HYCC2, HYDIN, HYLS1, HYOU1, HYPK, IAH1, IAPP, IBA57, ICA1, ICAM2, ICAM5, ICE2, ID4, IDE, IDH2, IDI1, IDO2, IER5,
IFI16, IFI30, IFI6, IFIT1, IFIT3, IFIT5, IFITM2, IFITM5, IFNG, IFRD1, IFRD2, IFT122, IFT140, IFT20, IFT22, IFT38, IFT43, IFT46, IFT54, IFT74, IFT80, IFT81, IFT88, IGDCC3, IGDCC4,
IGF1R, IGF2BP1, IGF2BP2, IGF2BP3, IGFALS, IGFBP1, IGFBP3, IGFN1, IGHA1, IGHD, IGHJ1, IGHJ2, IGHJ3, IGHMBP2, IGHV1-18, IGHV1-2, IGHV1-46, IGHV2-5, IGHV3-16, IGHV3-23, IGHV3-49, IGHV3OR15-7, IGHV5-51, IGKV1D-8, IGLC1,
IGLON5, IGLV1-44, IGLV2-23, IGLV3-21, IGLV3-27, IGLV4-69, IGSF10, IGSF21, IGSF23, IGSF8, IGSF9, IK, IKBIP, IKBKB, IKZF1, IKZF3, IKZF4, IKZF5, IL10, IL11RA, IL12A, IL12RB1, IL15, IL16, IL17B,
IL17D, IL17RC, IL17REL, IL18BP, IL1R2, IL1RAP, IL20, IL20RB, IL22, IL27, IL2RA, IL2RB, IL31RA, IL36R, IL38, IL40, IL4R, IL5RA, IL6, IL6ST, IL7, IL7R, ILDR1, ILDR2, ILF2,
ILF3, ILK, ILKAP, ILRUN, IMMP1L, IMP3, IMPA1, INAFM1, INAVA, ING1, ING5, INHBA, INHBE, INIP, INO80, INO80C, INO80D, INPP1, INPP4B, INPP5D, INTS1, INTS12, INTS13, INTS15, INTS2,
INTS3, INTS4, INTS5, INTS7, INTS8, INVS, IP6K1, IPMK, IPO11, IPO5, IPO8, IPO9, IQANK1, IQCB1, IQCE, IQCK, IQGAP1, IQGAP2, IQSEC1, IRAG1, IRAG2, IRAK3, IREB2, IRF4, IRF5,
IRF7, IRGM, ISCU, ISG20, ISG20L2, ISL1, ISM2, IST1, ISY1, ITCH, ITFG2, ITGA1, ITGA11, ITGA2, ITGA2B, ITGA3, ITGA7, ITGA8, ITGA9, ITGAE, ITGAL, ITGAM, ITGB1, ITGB1BP1, ITGB3,
ITGB5, ITGB8, ITIH4, ITIH5, ITIH6, ITK, ITLN1, ITPK1, ITPKA, ITPKC, ITPR1, ITPRID1, ITPRIPL2, ITSN1, IVD, IYD, IZUMO4, JADE1, JADE2, JAG1, JAKMIP1, JAKMIP2, JAM3, JAML, JAZF1,
JCHAIN, JDP2, JHY, JMJD1C, JMJD4, JMJD8, JOSD1, JPH1, JPH2, JPH3, JPH4, JPT1, JRK, JRKL, KALRN, KANK1, KANSL1, KANSL2, KARS1, KAT2B, KAT5, KAT6B, KAT7, KATNBL1, KAZALD1,
KAZN, KBTBD13, KBTBD2, KBTBD3, KCNA4, KCNAB1, KCNAB2, KCNAB3, KCNB2, KCNC2, KCNC3, KCND1, KCND3, KCNE1, KCNE3, KCNF1, KCNG3, KCNH1, KCNH5, KCNH7, KCNH8, KCNIP1, KCNIP2, KCNIP3, KCNIP4,
KCNJ1, KCNJ10, KCNJ15, KCNJ2, KCNJ9, KCNK1, KCNK10, KCNK2, KCNMA1, KCNMB2, KCNMB3, KCNN2, KCNN4, KCNQ1, KCNQ3, KCNQ5, KCNS2, KCNS3, KCNT1, KCNT2, KCNV1, KCTD10, KCTD13, KCTD16, KCTD2,
KCTD21, KCTD6, KCTD7, KDM1A, KDM2A, KDM2B, KDM3B, KDM4A, KDM4D, KDM5A, KDM5B, KDM5C, KDM6A, KDM6B, KDM8, KDR, KEAP1, KEL, KHDC4, KHNYN, KIAA0040, KIAA0232, KIAA0319L, KIAA0586, KIAA0825,
KICS2, KIDINS220, KIF12, KIF13A, KIF15, KIF18B, KIF1B, KIF20A, KIF20B, KIF21A, KIF21B, KIF22, KIF25, KIF26B, KIF27, KIF2A, KIF2B, KIF5C, KIF6, KIFAP3, KIFBP, KIFC1, KIFC2, KIFC3, KIN,
KIR2DL4, KIRREL1, KIRREL3, KISS1R, KIT, KLC1, KLC2, KLC3, KLF10, KLF4, KLF5, KLF6, KLF8, KLHDC2, KLHDC4, KLHDC8A, KLHDC8B, KLHL10, KLHL12, KLHL2, KLHL21, KLHL23, KLHL24, KLHL27, KLHL28,
KLHL3, KLHL31, KLHL35, KLHL40, KLHL42, KLHL6, KLHL7, KLK12, KLK13, KLK15, KLK2, KLK3, KLK4, KLK5, KLKB1, KMT2A, KMT2B, KMT2D, KMT2E, KMT5A, KMT5B, KNDC1, KNL1, KNSTRN, KNTC1,
KPNA4, KPNB1, KPRP, KRABD1, KRABD2, KRABD4, KREMEN1, KRR1, KRT12, KRT14, KRT15, KRT18, KRT2, KRT20, KRT23, KRT31, KRT32, KRT33B, KRT34, KRT39, KRT4, KRT6C, KRT7, KRT73, KRT76,
KRT78, KRT8, KRT83, KRT84, KRT86, KRTAP1-4, KRTAP10-1, KRTAP10-12, KRTAP10-8, KRTAP10-9, KRTAP11-1, KRTAP12-1, KRTAP13-1, KRTAP16-1, KRTAP17-1, KRTAP19-1, KRTAP19-2, KRTAP19-3, KRTAP19-5, KRTAP2-1, KRTAP20-2, KRTAP23-1, KRTAP3-1, KRTAP4-11, KRTAP4-16,
KRTAP4-6, KRTAP5-11, KRTAP9-1, KRTAP9-6, KRTAP9-8, KRTAP9-9, KRTCAP2, KRTDAP, KSR1, KTN1, KYAT1, L3MBTL1, LACC1, LACTB, LACTB2, LACTBL1, LAD1, LAG3, LAMA3, LAMB2, LAMB4, LAMC1, LAMC2, LAMC3, LAMP3,
LANCL2, LAPTM4B, LARGE1, LARP1, LARP4, LARP4B, LARP7, LARS1, LAT, LAT2, LAX1, LAYN, LBR, LCA5, LCA5L, LCE1A, LCE1B, LCE1C, LCE1E, LCE2B, LCE2D, LCE3A, LCE3D, LCE3E, LCE4A,
LCE6A, LCOR, LCP1, LDAF1, LDB1, LDHAL6B, LDLR, LDLRAD4, LDLRAP1, LEF1, LEFTY2, LEMD1, LEMD2, LEMD3, LENG8, LETM2, LFNG, LGALS12, LGALS2, LGALS3, LGALS8, LGALS9, LGI1, LGI4, LGR4,
LGR6, LHFPL2, LHFPL4, LHPP, LHX1, LHX2, LHX3, LHX4, LHX6, LHX9, LIG1, LIG3, LIG4, LIMA1, LIMCH1, LIMD1, LIME1, LIN37, LIN7A, LIN7C, LIN9, LINC02693, LINC02881, LINC02898, LINC03041,
LINGO1, LINGO3, LIPA, LIPC, LIPE, LIPG, LIPH, LITAF, LIX1, LKAAEAR1, LLGL2, LLPH, LMAN2L, LMBR1L, LMBRD1, LMLN, LMNA, LMNTD1, LMO1, LMO3, LMOD1, LMTK1, LMX1A, LOC102724159, LOC400499,
LONP1, LOX, LPAR1, LPCAT1, LPCAT4, LPP, LPXN, LRATD1, LRATD2, LRCH3, LRCH4, LRFN5, LRIG3, LRIT1, LRMDA, LRP11, LRP12, LRP2, LRP4, LRP5, LRP8, LRPPRC, LRRC1, LRRC14, LRRC14B,
LRRC18, LRRC27, LRRC28, LRRC34, LRRC37A3, LRRC37B, LRRC3B, LRRC41, LRRC49, LRRC4C, LRRC52, LRRC58, LRRC59, LRRC75A, LRRC8C, LRRC9, LRRFIP2, LRRIQ1, LRRIQ4, LRRK1, LRRN2, LRRN4, LRSAM1, LRTOMT, LSAMP,
LSG1, LSM12, LSM14A, LSM3, LSM5, LSP1, LSS, LST1, LTA4H, LTAP1, LTB, LTBP1, LTBP3, LTBP4, LTBR, LTO1, LUC7L, LUC7L2, LUC7L3, LUZP1, LUZP2, LVRN, LXN, LY6E, LY6G5B,
LY9, LYAR, LYG1, LYN, LYNX1, LYPD1, LYPD2, LYPD5, LYPLA1, LYPLAL1, LYRM1, LYRM4, LYRM7, LYST, LYZL6, LZTFL1, LZTR1, M1AP, MAB21L3, MACF1, MACROH2A1, MAD1L1, MAD2L1BP, MAEA, MAEL,
MAFK, MAGEB1, MAGED1, MAGI1, MAGI2, MAJIN, MAL2, MAML1, MAML3, MAN1B1, MAN1C1, MAN2A2, MAN2C1, MANEAL, MANSC4, MAP10, MAP1A, MAP1B, MAP1LC3B2, MAP2, MAP2K5, MAP2K6, MAP3K1, MAP3K10, MAP3K11,
MAP3K12, MAP3K13, MAP3K20, MAP3K21, MAP3K3, MAP3K4, MAP3K7CL, MAP4, MAP4K2, MAP4K3, MAP4K5, MAP6, MAPK1, MAPK15, MAPK1IP1L, MAPK3, MAPK6, MAPK8, MAPK8IP1, MAPK8IP2, MAPKAP1, MAPKAPK2, MAPKAPK5, MAPKBP1, MAPRE3,
MAPT, MARCHF10, MARCHF2, MARCHF3, MARCHF6, MARCOL, MARF1, MARK1, MARK2, MARK3, MARK4, MARS1, MARVELD2, MASP1, MASP2, MAST1, MAST2, MAST3, MAST4, MAT2B, MATN2, MATR3, MAU2, MAVS, MAX,
MB, MB21D2, MBD1, MBD5, MBD6, MBIP, MBNL1, MBOAT2, MBP, MBTD1, MBTPS1, MCC, MCCC1, MCCC2, MCF2L, MCF2L2, MCIDAS, MCL1, MCM10, MCM2, MCM3, MCM3AP, MCM4, MCM5, MCM8,
MCM9, MCPH1, MCTP1, MCTP2, MCUB, MDGA1, MDM4, MEAK7, MECOM, MECP2, MED12L, MED13, MED13L, MED15, MED23, MED24, MED26, MED27, MED7, MED8, MED9, MEF2C, MEGF10, MEGF11, MEGF6,
MEGF8, MEGF9, MEI1, MEIG1, MEIKIN, MEIOB, MEIOC, MEIS2, MEIS3, MEPCE, MERTK, MESP2, METAP1, METAP2, METRN, METTL1, METTL13, METTL18, METTL21A, METTL22, METTL25, METTL25B, METTL4, METTL6, METTL9,
MFAP2, MFAP3, MFAP3L, MFGE8, MFN1, MFSD1, MFSD11, MFSD2A, MFSD2B, MFSD6, MGA, MGARP, MGAT1, MGAT4B, MGAT4C, MGAT5B, MGLL, MGRN1, MGST1, MGST2, MGST3, MIA, MIA-RAB4B, MIA2, MIA3

Transcription factor: PADI2 (peptidyl arginine deiminase 2)
